Organism: Homo sapiens
Source: Human Phenotype Ontology gene annotations

Genes with this phenotype in their diseases (21):
- FOXF1 (forkhead box F1): Congenital alveolar capillary dysplasia (ORPHA:210122, occasional)
- ZMYM3 (zinc finger MYM-type containing 3): intellectual developmental disorder, X-linked 112 (OMIM:301111, 1/1)
- DIS3L2 (DIS3 like 3'-5' exoribonuclease 2): Perlman syndrome (OMIM:267000)
- VARS1 (valyl-tRNA synthetase 1): neurodevelopmental disorder with microcephaly, seizures, and cortical atrophy (OMIM:617802, 1/2)
- BRD4 (bromodomain containing 4): Cornelia de Lange syndrome (ORPHA:199, occasional)
- MAU2 (MAU2 sister chromatid cohesion factor): Cornelia de Lange syndrome (ORPHA:199, occasional)
- EXT2 (exostosin glycosyltransferase 2): seizures-scoliosis-macrocephaly syndrome (OMIM:616682, 1/4)
- CHRM3 (cholinergic receptor muscarinic 3): Prune belly syndrome (ORPHA:2970, occasional)
- NIPBL (NIPBL cohesin loading factor): Cornelia de Lange syndrome (ORPHA:199, occasional)
- MYH11 (myosin heavy chain 11): visceral myopathy 2 (OMIM:619350, 1/8)
- EFEMP1 (EGF-like fibulin extracellular matrix protein 1): cutis laxa, autosomal recessive, type 1d (OMIM:620780, 1/4)
- PACS1 (phosphofurin acidic cluster sorting protein 1): Schuurs-Hoeijmakers syndrome (OMIM:615009)
- AP1S1 (adaptor related protein complex 1 subunit sigma 1): MEDNIK syndrome (OMIM:609313, 1/6)
- SMC3 (structural maintenance of chromosomes 3): Cornelia de Lange syndrome (ORPHA:199, occasional)
- HDAC8 (histone deacetylase 8): Cornelia de Lange syndrome (ORPHA:199, occasional)
- RAD21 (RAD21 cohesin complex component): Cornelia de Lange syndrome (ORPHA:199, occasional)
- SMC1A (structural maintenance of chromosomes 1A): Cornelia de Lange syndrome (ORPHA:199, occasional)
- RNU2-2 (RNA, U2 small nuclear 2): developmental and epileptic encephalopathy 119 (OMIM:621304, 1/1)
- TEK (TEK receptor tyrosine kinase): Blue rubber bleb nevus syndrome (ORPHA:1059, frequent)
- ATRX (ATRX chromatin remodeler): X-linked alpha-thalassemia-intellectual disability syndrome (ORPHA:847, occasional)
- VPS51 (VPS51 subunit of GARP complex): pontocerebellar hypoplasia, type 13 (OMIM:618606, 1/1)

Phenotype: Volvulus
Abnormal twisting of a portion of intestine around itself or around a stalk of mesentery tissue.
Identifier: HP:0002580
Parent terms: is a Abnormal intestine morphology
